Organism: Homo sapiens
Source: Harmonizome dataset GeneSigDB Published Gene Signatures
Set type: PubMedID
Association: gene-PubMedID associations by PubMedID of publication reporting gene signature
Measurement: association by data aggregation

Genes (74):
ABLIM1 AKAP9 ALDOA ALDOC ANG BIRC3 CAPG CDX2 CLDN4 CLK3 CRYL1 CSRP1 CTSD CYP2J2 DNAJB5 DNM2 DNPEP DUSP5 EGFR EGLN3 ELF3 EMP1 ERBB3 FBP2 FDFT1
GALE GBE1 GPI GSN HK2 HMGCL HMGCR HMGCS1 HOOK1 HPGD HSD17B7 IDI1 KLF4 KRT15 KRT18 KRT19 KRT20 KRT7 LDLR LRP10 MAPK3 MPI MSMO1 MVD MVK
MXI1 NFE2 NHERF1 OAS1 P2RX1 PCCA PFKP PGD PIM1 PKP2 PLAUR PLOD2 PRKCD PTPRA PTPRR RAB25 RALGDS RARRES2 SDC4 SLC27A2 ST14 SULT2B1 TOB1 ZNF266

Gene list: 16024625-Table1
Study: PMID:16024625
Link: http://genesigdb.org/genesigdb/signaturedetail.jsp?signatureId=16024625-Table1
